Organism: Mus musculus
Source: Rat Genome Database disease ontology annotations
Evidence codes: IEP expression pattern; IMP mutant phenotype; ISO sequence orthology

Genes annotated directly (8):
- Ltbp2 (latent transforming growth factor beta binding protein 2): ISO PMID:30213070
- Creb1 (cAMP responsive element binding protein 1): treatment, ISO PMID:22523357
- Nppb (natriuretic peptide type B): ISO from CTD PMID:16014188
- Ppargc1a (peroxisome proliferative activated receptor, gamma, coactivator 1 alpha): treatment, ISO PMID:22523357
- Cxcl1 (C-X-C motif chemokine ligand 1): ISO PMID:19620882
- Mylk (myosin, light polypeptide kinase): IEP PMID:20035030
- Tnfrsf12a (tumor necrosis factor receptor superfamily, member 12a): ameliorates, IMP PMID:23325387
- Nos3 (nitric oxide synthase 3, endothelial cell): ISO PMID:16820570

Disease: Ventricular Dysfunction, Right
A condition in which the RIGHT VENTRICLE of the heart was functionally impaired. This condition usually leads to HEART FAILURE or MYOCARDIAL INFARCTION, and other cardiovascular complications. Diagnosis is made by measuring the diminished ejection fraction and a depressed level of motility of the right ventricular wall.
Identifier: DOID:9000669
Synonyms: Right Ventricular Dysfunctions
Parent terms: is a Ventricular Dysfunction
